Organism: Homo sapiens
Source: miEAA, miRWalk GO mature

microRNAs (24):
hsa-let-7b-5p, hsa-miR-1-3p, hsa-miR-124-3p, hsa-miR-128-3p, hsa-miR-140-5p, hsa-miR-141-3p, hsa-miR-181a-5p, hsa-miR-181b-5p, hsa-miR-181c-5p, hsa-miR-181d-5p, hsa-miR-183-5p, hsa-miR-200a-3p, hsa-miR-200b-3p, hsa-miR-20a-5p, hsa-miR-21-5p, hsa-miR-26a-5p, hsa-miR-26b-5p, hsa-miR-324-5p, hsa-miR-335-5p, hsa-miR-34a-5p, hsa-miR-375-3p, hsa-miR-615-3p, hsa-miR-92b-3p, hsa-miR-98-5p

microRNA set: GO0051891 positive regulation of cardioblast differentiation
